MP_DECREASED_CIRCULATING_INTERLEUKIN_1_ALPHA_LEVEL
Mus musculus, MSigDB 2026.2.Mm, Mammalian Phenotype Ontology

reduction in the amount in the blood of an interleukin-1 subtype that occurs as a membrane-bound pro-protein form that is cleaved by proteases to form a secreted mature form; both membrane-bound and secreted forms of interleukin-1alpha are biologically active

Exact source: MP:0008639

Members (6):
- Casp4 (caspase 4, apoptosis-related cysteine peptidase)
- Il1a (interleukin 1 alpha)
- Il22 (interleukin 22)
- Mmp25 (matrix metallopeptidase 25)
- Tnf (tumor necrosis factor)
- Slc6a14 (solute carrier family 6 (neurotransmitter transporter), member 14)
